thick pulmonary valve cusps
Mus musculus, Mouse Genome Informatics, Mammalian Phenotype annotations of single-gene genotypes

an increase in the ratio of the pulmonary valve cusp thickness to the pulmonary artery wall thickness

Identifier: MP:0010605
Synonyms: thick pulmonary valve leaflets; thickened pulmonary valve cusps; thickened pulmonary valve leaflets; thickened pulmonic valve cusps
Parent terms: is a thick pulmonary valve; is a abnormal pulmonary valve cusp morphology; is a thick heart valve cusps

Genes whose perturbation gives this phenotype (10):
- Vgll4 (vestigial like family member 4): Vgll4<tm1b(EUCOMM)Hmgu>/Vgll4<tm1b(EUCOMM)Hmgu> PMID:30789911
- Ntf3 (neurotrophin 3): Ntf3<tm1Par>/Ntf3<+> PMID:8841198
- Adam19 (ADAM metallopeptidase domain 19): Adam19<Gt(Betageo)1Bbl>/Adam19<Gt(Betageo)1Bbl> PMID:14673146
- Adam17 (a disintegrin and metallopeptidase domain 17): Adam17<tm1.1Bbl>/Adam17<tm1.1Bbl> PMID:25918388
- Tgfb2 (transforming growth factor, beta 2): Tgfb2<tm1Doe>/Tgfb2<tm1Doe> PMID:11390347
- Actn2 (actinin alpha 2): Actn2<em1Kage>/Actn2<em1Kage> PMID:36899856
- Ackr3 (atypical chemokine receptor 3): Ackr3<tm1.1Fma>/Ackr3<tm1.1Fma> PMID:17804806
- Egr2 (early growth response 2): Egr2<tm1Pch>/Egr2<tm1Pch> PMID:25344368
- Foxc1 (forkhead box C1): Foxc1<tm1Blh>/Foxc1<tm1Blh> PMID:10479458
- Gata4 (GATA binding protein 4): Gata4<tm1Grg>/Gata4<+> PMID:22589735
